Gene set: PMC7336202-7283581.f1.xlsx-Suppl1-Supplemental File 1 Complete Lists Of DEGs Foldchange 1 5 In Glomerular And Tubulointerstitial Compartments Between DN Versus Healthy Controls MN Or MCD
Species: Homo sapiens
Database: Enrichr library Rummagene signatures
Study: PMC7336202
Set type: gene sets mined from supplementary tables of open-access papers
Resource: https://rummagene.com/

Labelled down (590):
WWP1, HS3ST2, NLGN4X, H4C6, CXCL6, TSC22D3, PDXK, XPNPEP1, TNFAIP8, CPA3, ABLIM1, PTN, JUP, CD248, IL1RN, NCF1B, THBD, SCARB2, DIRAS2, MYOZ1, HPGDS, VCAN, ALDOB, FMO3, COL8A2,
CST6, LILRB1, ADGRG2, SBSPON, LY96, ADAP2, TLE3, CFH, PHACTR4, UBE3B, COL8A1, TACSTD2, MID1, IL10RA, INPP5D, FCGR2B, H4C16, GZMK, NEFL, TPSB2, CHST15, SVEP1, HRH1, NUCB1, ELOVL6,
HOPX, FCGR2A, MYH11, CDH6, GATM, PCOLCE, ENTPD1, LILRA4, ECPAS, SEMA4C, BLNK, FN1, SYT11, ITGAM, TNNT2, GULP1, LPL, RPL12, LCP2, CD209, OGFOD3, RETREG1, MUC1, HEPH, WWC1,
GABRP, MME, PRELP, BDKRB2, H4C4, PLXDC1, LILRA6, KRT19, ARHGEF26, PLN, COL1A1, LTBP2, TLL2, HPSE, SLC7A11, UCP2, RTN1, CH25H, RGS5, CD163, HGF, TLR5, RAB11FIP2, CXCL5, RAC2,
PLEKHF2, TPM1, PDE1A, TM6SF1, PMP22, TMEM132A, TDO2, PTPRC, SLC35F2, PTGS2, FILIP1L, PAPPA2, LAIR2, MAP4K4, COL15A1, H4C2, OLFML2B, WFDC2, GALNT1, ADAMTSL3, TGFBR3, ADRA2A, NCF4, CCL3L1, SOX4,
SETSIP, RAP2B, ST3GAL5, CCL21, UPP1, COL6A1, SGK1, SEL1L, IFITM3, WNT2B, COL16A1, CR1L, MS4A6E, JAG1, MALL, LMOD1, PYHIN1, TGM2, LAMC3, HDAC9, EDNRA, C4A, ISLR, RNASE6, SASH3,
VAV1, ADAMTS3, L1CAM, NLGN4Y, NMU, ELN, PUS7, KDELR3, SOD2, FBXO17, BTG3, IGFBP3, P2RX5, FAM110B, HPS5, NPHS1, PLEK, SPON2, PRR5L, CD24, HLA-DQB1, PXDN, PCMTD2, HAO2, ACTR2,
APOC1, QSOX1, CAV1, ADA, FYN, ARHGAP19, CD3D, CCL18, LILRA1, C4B_2, CIITA, BGN, SYK, TMSB15A, CCL2, NEBL, MAL, S100A2, FBXO9, SEL1L3, H4C5, GTF2A2, MRC1, PIP5K1B, CPVL,
CDCP1, IGFBP6, PER3, SFRP4, ARL4C, NCF1, CD300A, MAPK13, HPGD, FGF9, MFAP4, PLVAP, CRTAC1, CACNA2D3, NID2, PCM1, P2RY13, ITGB2, CKMT1B, CCR1, CCR5, DOCK2, CLU, CTNNBIP1, ITGA7,
CCR2, ADCY1, VEGFA, AHNAK2, GPC1, BICC1, MMP7, CALHM2, LILRB5, CX3CR1, FBXO21, FCER1G, GGT5, VEGFD, PDGFRA, GNA15, BEAN1, DACT1, CFB, CXCL2, CCND2, CSF1R, CKMT1A, PTX3, IGFBP5,
RPL37A, CD2, DCLK1, BST1, STK10, TBC1D4, ATP6V0E1, CD28, TBC1D16, SFRP1, GPR18, TUBB2B, EEF1D, MS4A6A, TFPI, CA4, CD36, COL5A2, PTGER2, EMCN, LAMA4, VSIG4, CRLF1, C1QA, ADAM12,
SERPINA3, CYTL1, POLR1C, COL1A2, GAS7, PHLDA2, CD52, HPCAL4, ADRB2, CCL19, OLFML3, PPL, JCHAIN, RUBCNL, RIDA, TPSAB1, SLCO2B1, SOD3, EVI2A, SMAD4, ADH1A, LOX, LYPD1, ITIH3, CDKN2A,
FRY, PCSK5, RNF13, CCL3L3, TPPP3, DYRK2, PFKFB3, FBN1, CKLF, DENND2A, MARCKS, ANO1, CLEC5A, SPARCL1, MNDA, RAP1GAP2, SLPI, COL4A3, TSPAN4, GALNT3, ALOX5, SMARCD3, USP46, FOLR2, CEMIP,
NNMT, CCL5, NEFM, ARHGAP26, PRF1, LILRB2, RET, ABCA3, LUM, ITGB1BP1, B3GALT2, PRKCI, CD48, CAV2, VEGFC, LRRC2, MPDZ, EVI2B, AOC3, DNM1, MLLT11, TRIL, CD53, FCGR2C, IL33,
BZW2, RGS4, SCG5, CCL8, MAN2B1, H2AZ2, MCTP1, NIBAN1, CSPG4, STAB1, MMP2, COMP, MOXD1, GLS, PTPRE, H4C9, KCNJ8, HS3ST1, LY86, VWF, EPHB2, F13A1, LIF, CD247, PID1,
GLIPR1, AEBP1, TNFSF10, MAP3K7CL, TMEM158, C4B, FBN2, CP, CERS6, CLIC5, THBS2, TENM4, CTSS, ELF3, LPAR1, C3, SOX9, PLCE1, MEST, COL6A3, SERPINE2, FCER1A, MS4A4A, RUNX3, EZR,
CITED2, SLC26A4, VASH1, H4C3, FMOD, LAMC2, SMARCA2, LOXL2, ADD3, CTSV, PKP4, GOLIM4, ABCC3, FBXO3, PDE4DIP, SLC14A1, CELF2, CFD, HLA-DQB2, ERBIN, TMEM255A, SSUH2, RPL37AP8, ECT2, EPB41L5,
PYCARD, DKK3, ENO2, LAPTM5, AIF1, SLC7A8, MSR1, CLEC4A, ITIH2, MYO1F, DENND2D, COL11A1, LTF, TGFB2, CXCL1, TNNI1, TNFRSF1B, TXNIP, SACS, H4C8, SSR4, ITPR3, SPON1, ETV5, FOXE1,
PRKCB, GLRB, PSIP1, CD302, CDH3, PIK3CD, C1QB, H4C15, PSMD6, TNC, PPP1R1A, LMCD1, FCGR1BP, FAP, TTC39A, CYBB, FBLN1, PLAU, COL3A1, H4C12, RDX, CCL3, CA10, COL13A1, MICALL2,
TPD52L1, ENPEP, IRF8, CSTA, KPNA2, PLA2G4A, PLA2G7, NEDD4L, LILRA2, SERPINF1, THSD7A, TRAF3IP3, LCK, CXCL3, LAIR1, CRIP1, PLEKHO2, BHLHE41, STAT4, ADGRG1, DZIP1, CHST7, IGSF6, C7, NCF1C,
LAT2, GZMA, LEF1, LYVE1, LYZ, EDNRB, PDLIM4, RARRES1, TLR7, PLAUR, ANKRD12, NLK, IFITM1, BMP7, TMPRSS4, RAB32, CHI3L1, PPIC, NCF2, MCAM, CACNB2, ADH1C, CYRIA, TLR1, RASGRP1,
TUBA4A, ACTN1, BID, LDLRAD4, AGR2, SH2D1A, DAZAP1, INHBA, DACH1, H4C13, MPZL2, CD44, FOLR3, SET, GGCX, MICAL1, CDKN2C, YES1, CYTH4, DDX3X, TYROBP, NTRK3, H4C14, LYN, KLK7,
H4C1, FCGR1A, SYNE2, ABCA8, CD86, PLPP2, DHCR24, EMP1, ITGB3, RPL38, COL14A1, KRT23, ADCY7, CR1, RASSF2, DOK5, SV2B, COL5A1, CTSL, MS4A4E, H4C11, P2RY14, RAB14, CPE, LILRA3,
KRT7, ADH1B, RCHY1, SEMA5A, ALDH1A3, CA2, TAF1D, EPS8, ITGA4, RPS10, SELPLG, ARHGAP6, SCO2, DPP6, STK26
